Organism: Mus musculus
Source: miEAA, miRPathDB GO Molecular function mature

microRNAs (17):
- mmu-miR-1191b-3p
- mmu-miR-1224-5p
- mmu-miR-130a-3p
- mmu-miR-130b-3p
- mmu-miR-151-3p
- mmu-miR-186-5p
- mmu-miR-27a-5p
- mmu-miR-301a-3p
- mmu-miR-3073a-3p
- mmu-miR-3079-5p
- mmu-miR-34b-3p
- mmu-miR-378b
- mmu-miR-463-3p
- mmu-miR-466b-5p
- mmu-miR-466c-5p
- mmu-miR-466o-5p
- mmu-miR-7650-3p

microRNA set: transmembrane signaling receptor activity
